Gene set: autophagic vacuole membrane
Species: Homo sapiens
Database: Harmonizome dataset COMPARTMENTS Curated Protein Localization Evidence Scores
Description: The lipid bilayer surrounding an autophagic vacuole, a double-membrane-bounded vesicle in which endogenous cellular material is sequestered. (Gene Ontology, GO_0000421)
Set type: cellular component
Association: protein-cellular component associations by integrating evidence from manual literature curation
Measurement: association by literature curation

Genes (11):
- STX17 (syntaxin 17)
- GABARAPL2 (GABA type A receptor associated protein like 2)
- MAP1LC3B (microtubule associated protein 1 light chain 3 beta)
- MAP1LC3A (microtubule associated protein 1 light chain 3 alpha)
- WIPI1 (WD repeat domain, phosphoinositide interacting 1)
- ATG9A (autophagy related 9A)
- GABARAP (GABA type A receptor-associated protein)
- TECPR1 (tectonin beta-propeller repeat containing 1)
- VMP1 (vacuole membrane protein 1)
- ATG16L1 (autophagy related 16 like 1)
- RPN2 (ribophorin II)
